Charcot-Marie-Tooth disease axonal type 2U
Rattus norvegicus, Alliance of Genome Resources disease annotations

A Charcot-Marie-Tooth disease type 2 that has material basis in heterozygous mutation in the MARS gene on chromosome 12q13.

Identifier: DOID:0110173
Synonyms: autosomal dominant axonal Charcot-Marie-Tooth disease type 2U; autosomal dominant Charcot-Marie-Tooth disease type 2U; CHARCOT-MARIE-TOOTH NEUROPATHY, TYPE 2U; CMT2U
Parent terms: is a Charcot-Marie-Tooth disease type 2; is a autosomal dominant disease
Evidence codes: IEA electronic annotation

Associated genes (1):
- Mars1 (methionyl-tRNA synthetase 1): implicated via orthology, IEA based on MARS1 (Hsa), MES1 (Sce)
